Organism: Homo sapiens
Source: miEAA, NPInter precursor

microRNAs (8):
- hsa-mir-421
- hsa-mir-194-2
- hsa-mir-451a
- hsa-mir-216b
- hsa-mir-148b
- hsa-mir-148a
- hsa-mir-1301
- hsa-mir-122

microRNA set: NONO
